GO term: cell growth involved in cardiac muscle cell development
Species: Mus musculus
Database: Gene Ontology annotations
Description: The growth of a cardiac muscle cell, where growth contributes to the progression of the cell over time from its initial formation to its mature state.
Identifier: GO:0061049
Parent terms: is a developmental cell growth; part of physiological cardiac muscle hypertrophy; part of cardiac muscle cell development
Aspect: biological process
Evidence codes: IDA direct assay; IEA electronic annotation; IGI genetic interaction; ISO sequence orthology

Genes annotated directly (6):
- Gata4 (GATA binding protein 4): involved in, ISO; IEA
- Ang2 (angiogenin, ribonuclease A family, member 2): acts upstream of or within, IDA PMID:29065170
- Adra1b (adrenergic receptor, alpha 1b): acts upstream of or within, IGI with Adra1a (occurs in cardiac muscle cell; occurs in heart) PMID:12782680 | involved in, IEA
- Adra1a (adrenergic receptor, alpha 1a): acts upstream of or within, IGI with Adra1b (occurs in cardiac muscle cell; occurs in heart) PMID:12782680 | involved in, IEA
- Nppa (natriuretic peptide type A): involved in, IEA
- Meis1 (Meis homeobox 1): involved in, ISO; IEA

Genes annotated directly: involved in, ISO (10):
- Agt (angiotensinogen)
- Pdlim5 (PDZ and LIM domain 5)
- Camk2d (calcium/calmodulin-dependent protein kinase II, delta)
- Myocd (myocardin)
- Agtr2 (angiotensin II receptor, type 2)
- Prkg1 (protein kinase, cGMP-dependent, type I)
- Akap13 (A kinase anchor protein 13)
- Map2k4 (mitogen-activated protein kinase kinase 4)
- Gsk3b (glycogen synthase kinase 3 beta)
- Sorbs2 (sorbin and SH3 domain containing 2)
